# Tyr Pase dual specific

Organism: Homo sapiens
Source: Enrichr library Pfam InterPro Domains
Set type: genes whose proteins contain a domain or belong to a family
Resource: ftp://ftp.ebi.ac.uk/pub/databases/interpro/

Genes (36):
CDC14A, CDC14B, DUSP1, DUSP10, DUSP12, DUSP13B, DUSP14, DUSP15, DUSP16, DUSP18, DUSP19, DUSP2, DUSP21, DUSP22, DUSP23, DUSP26, DUSP28, DUSP29, DUSP3, DUSP4, DUSP5, DUSP6, DUSP7, DUSP8, DUSP9,
EPM2A, IPR000340, PTEN, PTPDC1, PTPMT1, RNGTT, SSH1, SSH2, SSH3, STYXL1, STYXL2
